Transcription factor: Keap1 (kelch-like ECH-associated protein 1)
Species: Mus musculus
Database: TFLink, small- and large-scale evidence

Targets (1):
- Nfe2l2 (nuclear factor, erythroid derived 2, like 2)
